Organism: Homo sapiens
Source: miEAA, miRBase Seed family mature

microRNAs (3):
- hsa-miR-6808-5p
- hsa-miR-6893-5p
- hsa-miR-940

microRNA set: AGGCAGG
